microRNA set: dynactin complex (GO:0005869)
Species: Mus musculus
Database: miEAA, GO Annotations indirect mature

microRNAs (14):
- mmu-miR-181a-5p
- mmu-miR-1188-5p
- mmu-miR-466p-3p
- mmu-miR-466l-3p
- mmu-miR-136-5p
- mmu-miR-374b-5p
- mmu-miR-3106-5p
- mmu-miR-1264-3p
- mmu-miR-362-5p
- mmu-miR-24-3p
- mmu-miR-369-3p
- mmu-miR-546
- mmu-miR-466b-3p
- mmu-miR-466c-3p
